Organism: Rattus norvegicus
Source: Alliance of Genome Resources disease annotations
Evidence codes: IEA electronic annotation

Associated genes (1):
- Pex10 (peroxisomal biogenesis factor 10): implicated via orthology, IEA based on PEX10 (Hsa)

Disease: peroxisome biogenesis disorder 6B
A peroxisomal biogenesis disorder that is characterized by the overlapping phenotypes of neonatal adrenoleukodystrophy and infantile Refsum disease and that has material basis in compound heterozygous mutation in the PEX10 gene on chromosome 1p36.
Identifier: DOID:0081435
Synonyms: PBD6B
Parent terms: is a autosomal recessive disease; is a peroxisomal biogenesis disorder
